Gene list: LOC554223
Species: Homo sapiens
Database: Enrichr library BioPlex 2017
Set type: proteins that physically interact with the named protein or belong to its complex
Resource: http://bioplex.hms.harvard.edu/

Genes (14):
ACTR10, ACTR1B, DCTN6, FCSK, FKBP7, INTS4, MIPEP, PDIA5, POLR1A, POLR1B, SIRT6, TRMT44, ZNG1A, ZYG11B
